dolichyl-diphosphooligosaccharide-protein glycotransferase activity
Candida albicans SC5314, Gene Ontology annotations

Catalysis of the reaction: dolichyl diphosphooligosaccharide + protein L-asparagine = dolichyl diphosphate + a glycoprotein with the oligosaccharide chain attached by glycosylamine linkage to protein L-asparagine.

Identifier: GO:0004579
Synonyms: asparagine N-glycosyltransferase activity; dolichyl-diphosphooligosaccharide-protein glycosyltransferase activity; dolichyl-diphosphooligosaccharide:protein-L-asparagine oligopolysaccharidotransferase activity; dolichyldiphosphooligosaccharide-protein glycosyltransferase activity; dolichyldiphosphooligosaccharide-protein oligosaccharyltransferase activity; dolichyldiphosphoryloligosaccharide-protein oligosaccharyltransferase activity
Parent terms: is a oligosaccharyl transferase activity
Aspect: molecular function
Evidence codes: IBA biological aspect of ancestor; IEA electronic annotation

Genes annotated directly (3):
- CAALFM_C306410CA (dolichyl-diphosphooligosaccharide--protein glycotransferase): enables, IBA
- STT3 (dolichyl-diphosphooligosaccharide--protein glycosyltransferase subunit): contributes to, IEA | enables, IBA
- CAALFM_C505020CA (dolichyl-diphosphooligosaccharide--protein glycotransferase): enables, IBA
